Organism: Homo sapiens
Source: Harmonizome
Chemical-gene interactions curated from literature

VIP (beta-pinene)
AVP, KNG1 (oryzalin; A sulfonamide that is benzenesulfonamide substituted at positions 3 and 5 by nitro groups and at position 4 by a dipropylamino group. (Chemical Entities of Biological Interest Ontology, CHEBI_73163))
MARCO (Poly G)
DDIT3, EIF2A, IGF1, TRPV1 (nonivamide)
UGT2B15 (8-hydroxyquinoline glucuronide)
PPARA, PPARG (mono-n-hexyl phthalate)
TOP1 (NSC 354646)
SOD1 (sodium sulfide)
UGT2B7 (deoxynivalenol-3-glucuronide)
ABCB11 (pilsicainide)
PRL (zotepine)
HIF1A (crystal violet lactone)
IL1B (furegrelate)
FOS (Ammonium Hydroxide)
CYP3A4 (ethiprole; A pyrazole that has formula C13H9Cl2F3N4OS. (Chemical Entities of Biological Interest Ontology, CHEBI_81827))
CALCA, GPX1 (1,1-diethyl-2-hydroxy-2-nitrosohydrazine)
PDGFB, PDGFRB (CP-673,451)
AGT, EDN1, KNG1, NPPA (CGS 35601)
CGB3, CYP19A1, HSD17B1, RXRA, RXRB, RXRG (triphenyltin hydroxide)
CAT, G6PD, GSR (diallyl tetrasulfide)
ADAMTS1, AR, ESR1, KLK3, OSM (hydroxyflutamide; An anilide that has formula C11H11F3N2O4. (Chemical Entities of Biological Interest Ontology, CHEBI_43064))
AHR, AR, CAT, ESR2, P4HB, RXRB (2,4-dichlorophenol; A dichlorophenol that is phenol carrying chloro substituents at positions 2 and 4. (Chemical Entities of Biological Interest Ontology, CHEBI_16738))
CYP2A6, CYP2E1, MPO (2,6-xylidine)
ALDH1A1, ALDH2, ALDH3A1, ALDH3B1, AR, SLC2A1 (benzaldehyde)
PPARA (lactofen)
CYP3A4, EPHX2 (limonin; A hexacyclic triterpenoid that has formula C26H30O8. (Chemical Entities of Biological Interest Ontology, CHEBI_16226))
CYP2E1 (vinyl bromide)
IL1B, NOS2, PTGS2 (Carthamus yellow)
AR, ESR1, FOS, IL1A, SERPINC1, SHBG (Toremifene)
NDUFA9, RFK, SLC52A3 (Flavin-Adenine Dinucleotide)

Collection: CTD Gene-Chemical Interactions
